Organism: Drosophila melanogaster
Source: FlyBase gene groups

Members (6):
CG18814, T3dh, CG4842, Fdh, Fbp2, Adh

Gene group: Unclassified alcohol dehydrogenases (nad-dependent) (ADH)
Identifier: FBgg0000926
Parent terms: subgroup of Alcohol dehydrogenases (nad-dependent) (ADHNAD)
